Disease: congenital anomalies of the kidney and urinary tract 1
Species: Xenopus tropicalis
Database: Alliance of Genome Resources disease annotations
Description: A congenital anomalies of the kidney and urinary tract that has material basis in heterozygous mutation in the DSTYK gene on chromosome 1q32.
Identifier: DOID:0080206
Synonyms: CAKUT1; congenital anomalies of kidney and urinary tract 1; nonsyndromic renal hypodysplasia 1; RHDNS1
Parent terms: is a congenital anomalies of the kidney and urinary tract
Evidence codes: IEA electronic annotation

Associated genes (1):
- dstyk (dual serine/threonine and tyrosine protein kinase): implicated via orthology, IEA based on DSTYK (Hsa)
